# GOBP_MEMBRANELESS_ORGANELLE_ASSEMBLY

Organism: Homo sapiens
Source: MSigDB 2026.2.Hs, GO biological process

membraneless organelle assembly

Members (418):
AAAS, ABRAXAS1, ABRAXAS2, ABT1, ACTA1, ACTC1, ACTN2, ADIG, ADPRHL1, AGO2, AKAP13, ALKBH5, ALMS1, ANG, ANKRD1, ANLN, AR, ARHGEF10, ATG5, ATXN2, ATXN2L, AUP1, AURKB, AURKC, BCCIP,
BECN1, BICD1, BIRC5, BMP10, BOP1, BRCA1, BRIX1, BSCL2, C10orf90, C1QBP, C2CD3, C9orf72, CAPN3, CAPRIN1, CASQ1, CASQ2, CAV3, CCDC15, CCDC57, CCDC61, CCDC66, CCDC69, CCDC78, CCP110, CCSAP,
CDC20B, CDCA8, CDK2, CDK5RAP2, CDS1, CDS2, CENPA, CENPC, CENPE, CENPF, CENPH, CENPI, CENPK, CENPN, CENPO, CENPP, CENPT, CENPW, CENPX, CEP120, CEP135, CEP152, CEP192, CEP295, CEP295NL,
CEP44, CEP63, CEP72, CEP76, CEP85, CEP97, CETN1, CETN2, CFLAR, CHEK2, CHMP1A, CHMP1B, CHMP2A, CHMP2B, CHMP3, CHMP4A, CHMP4B, CHMP4BP1, CHMP4C, CHMP5, CHMP6, CHMP7, CIRBP, CLASP1, CLASP2,
CNOT1, CNOT2, CNOT6, CNOT6L, CNTROB, CPAP, CSDE1, CSNK1D, CSRP1, CSRP2, CSRP3, DAB2IP, DAZAP2, DCAF13, DDB1, DDX28, DDX3X, DDX6, DEUP1, DHX29, DHX30, DHX37, DLGAP5, DRG1, DYNC1H1,
E2F4, EDC3, EDN1, EFL1, EIF1AX, EIF2A, EIF2S1, EIF4ENIF1, EIF5, EIF5B, EIF6, EML3, ERAL1, EZR, FASTKD2, FAU, FHOD3, FITM1, FITM2, FLII, FLNA, FLNC, FMR1, FUS, FXR1,
G3BP1, G3BP2, GOLGA2, GPSM2, GRB7, GTF2B, GTPBP10, GTPBP6, GTPBP8, H3-3A, H3-3B, H3-5, H3-7, H3Y1, H3Y2, HAUS1, HAUS2, HAUS3, HAUS4, HAUS5, HAUS6, HAUS7, HAUS8, HDAC3, HECA,
HJURP, HNRNPU, HSPA1A, HSPA1B, IGF2BP1, INCENP, INO80, ITGB3BP, JMJD6, KANSL1, KANSL3, KASH5, KAT2A, KAT2B, KIAA0753, KIF11, KIF15, KIF23, KIF2A, KIF3B, KIF4A, KIF4B, KIFC1, KLHL41, KNTC1,
KPNB1, KRT19, KRT8, LDAF1, LIAT1, LIMD1, LMOD1, LMOD2, LMOD3, LSM14A, LSM14B, LSM4, LZTS2, MALSU1, MAP10, MAP9, MAPK15, MAPRE1, MAPRE2, MAPRE3, MAPT, MCAT, MCIDAS, MDN1, METTL15,
METTL17, MIR1-1, MIS12, MIS18A, MIS18BP1, MISP, MIURF, MOSPD2, MPV17L2, MRM2, MRM3, MRPS2, MRTO4, MTERF3, MTERF4, MTG1, MTG2, MYBPC1, MYBPC2, MYBPC3, MYBPH, MYH11, MYH3, MYH6, MYL2,
MYL9, MYLK3, MYOM1, MYOM2, MYOM3, MYOZ1, MYOZ2, MYOZ3, MYPN, MZT1, NASP, NAT9, NBDY, NCOR1, NDC80, NDUFAB1, NEB, NEBL, NEK2, NEK6, NEK7, NEURL2, NGRN, NIP7, NOA1,
NOP2, NOP53, NPM1, NRAP, NSUN2, NSUN4, NUMA1, NUP62, OBSCN, OBSL1, OGFOD1, OIP5, PAN2, PAN3, PATL1, PATL2, PDGFRA, PDGFRB, PGM5, PIBF1, PISD, PLA2G4C, PLEC, PLK1, PLK2,
PLK4, POC1B, POC5, POGZ, PPP1R35, PPP2R1A, PPP2R1B, PRC1, PRICKLE1, PRKAA1, PRKAA2, PRKD1, PRKDC, PROX1, PRRC2C, PSPC1, PTEN, PWP2, RAB11A, RAB40C, RACGAP1, RANGRF, RBFA, RBM14, RC3H1,
RCC1, RCC1L, RHOA, RIPOR2, RNF213, RNF4, RPF2, RPL10L, RPL11, RPL5, RPS14, RPS19, RPS23, RPS28, RPS3, RPSA, RPSA2, RRP7A, RRP7BP, RRS1, RTTN, SAC3D1, SASS6, SAXO6, SBDS,
SENP6, SEPTIN12, SIX4, SKA1, SKA2, SKA3, SMAD4, SMC1A, SMC3, SMIM22, SPAG5, SPICE1, SQLE, SQSTM1, STAG1, STAG2, STARD9, STIL, STYXL1, SUGT1, SYNPO2L, SYT1, TCAP, TFB1M, TIA1,
TMOD1, TMOD2, TMOD3, TMOD4, TNKS, TNNT1, TNNT2, TNNT3, TNRC6A, TPM1, TPR, TPX2, TRAPPC12, TRIM37, TTN, TUBB8, TUBGCP2, TUBGCP3, TUBGCP4, TUBGCP5, TUBGCP6, TUFM, UBAP2L, UHRF1, USP10,
VCX, VIL1, VPS4B, WASHC5, WDR1, WDR62, WDR90, WNK1, WNK3, WRAP73, XRCC5, YTHDF1, YTHDF2, YTHDF3, ZAR1, ZFYVE1, ZNF207, ZNF574

Exact source: GO:0140694
